Gene group: Homeoboxes
Species: Homo sapiens
Database: HGNC gene groups
Description: Protein which contains at least one homeobox, a conserved sequence originally detected, on the nucleotide level, in many of the genes which give rise to homeotic and segmentation mutants in Drosophila. The homeobox, also termed homeodomain, consists of about 60 amino acids and is involved in DNA-binding. References: PMID:17963489.
Identifier: HGNC group 516
Child terms with annotated genes: ANTP class homeoboxes (119); PRD class homeoboxes and pseudogenes (122); LIM class homeoboxes (12); POU class homeoboxes and pseudogenes (POU) (23); HNF class homeoboxes (3); SINE class homeoboxes (SIX) (6); TALE class homeoboxes and pseudogenes (27); CUT class homeoboxes and pseudogenes (9); PROS class homeoboxes (PROX) (2); ZF class homeoboxes and pseudogenes (15); CERS class homeoboxes (CERS) (5)

ANTP class homeoboxes (119):
BARHL1 BARHL2 BARX1 BARX2 BSX CDX1 CDX2 CDX4 DBX1 DBX2 DLX1 DLX2 DLX3 DLX4 DLX5 DLX6 EMX1 EMX2 EN1 EN2 EVX1 EVX2 GBX1 GBX2 GSX1
GSX2 HHEX HLX HMX1 HMX2 HMX3 HOXA1 HOXA10 HOXA11 HOXA13 HOXA2 HOXA3 HOXA4 HOXA5 HOXA6 HOXA7 HOXA9 HOXB1 HOXB13 HOXB2 HOXB3 HOXB4 HOXB5 HOXB6 HOXB7
HOXB8 HOXB9 HOXC10 HOXC11 HOXC12 HOXC13 HOXC4 HOXC5 HOXC6 HOXC8 HOXC9 HOXD1 HOXD10 HOXD11 HOXD12 HOXD13 HOXD3 HOXD4 HOXD8 HOXD9 LBX1 LBX2 MEOX1 MEOX2 MNX1
MSX1 MSX2 MSX2P1 NANOG NANOGP1 NANOGP10 NANOGP11 NANOGP2 NANOGP3 NANOGP4 NANOGP5 NANOGP6 NANOGP7 NANOGP8 NANOGP9 NKX1-1 NKX1-2 NKX2-1 NKX2-2 NKX2-3 NKX2-4 NKX2-5 NKX2-6 NKX2-8 NKX3-1
NKX3-2 NKX6-1 NKX6-2 NKX6-3 NOTO PDX1 TLX1 TLX2 TLX3 VAX1 VAX2 VENTX VENTXP1 VENTXP2 VENTXP3 VENTXP4 VENTXP5 VENTXP6 VENTXP7

PRD class homeoboxes and pseudogenes (122):
ALX1, ALX3, ALX4, ARGFX, ARGFXP1, ARGFXP2, ARX, CRX, DMBX1, DPRX, DPRXP1, DPRXP2, DPRXP3, DPRXP4, DPRXP5, DPRXP6, DPRXP7, DRGX, DUX4L1, DUX4L10, DUX4L11, DUX4L12, DUX4L13, DUX4L14, DUX4L15,
DUX4L16, DUX4L17, DUX4L18, DUX4L19, DUX4L2, DUX4L20, DUX4L21, DUX4L22, DUX4L23, DUX4L24, DUX4L25, DUX4L26, DUX4L27, DUX4L28, DUX4L29, DUX4L3, DUX4L31, DUX4L32, DUX4L33, DUX4L34, DUX4L35, DUX4L36, DUX4L37, DUX4L4, DUX4L40,
DUX4L41, DUX4L42, DUX4L43, DUX4L44, DUX4L45, DUX4L46, DUX4L47, DUX4L48, DUX4L49, DUX4L5, DUX4L50, DUX4L51, DUX4L52, DUX4L6, DUX4L7, DUX4L8, DUX4L9, DUXA, DUXAP1, DUXAP10, DUXAP2, DUXAP3, DUXAP4, DUXAP5, DUXAP6,
DUXAP7, DUXAP8, DUXAP9, DUXB, ESX1, GSC, GSC2, HESX1, HOPX, ISX, LEUTX, MIXL1, NOBOX, OTP, OTX1, OTX2, OTX2P1, PAX2, PAX3, PAX4, PAX5, PAX6, PAX7, PAX8, PHOX2A,
PHOX2B, PITX1, PITX2, PITX3, PROP1, PRRX1, PRRX2, RAX, RAX2, RHOXF1, RHOXF2, RHOXF2B, SEBOX, SHOX, SHOX2, TPRX1, TPRX1P1, TPRX2, TPRXL, UNCX, VSX1, VSX2

LIM class homeoboxes (12):
- ISL1 (ISL LIM homeobox 1)
- ISL2 (ISL LIM homeobox 2)
- LHX1 (LIM homeobox 1)
- LHX2 (LIM homeobox 2)
- LHX3 (LIM homeobox 3)
- LHX4 (LIM homeobox 4)
- LHX5 (LIM homeobox 5)
- LHX6 (LIM homeobox 6)
- LHX8 (LIM homeobox 8)
- LHX9 (LIM homeobox 9)
- LMX1A (LIM homeobox transcription factor 1 alpha)
- LMX1B (LIM homeobox transcription factor 1 beta)

POU class homeoboxes and pseudogenes (POU) (23):
HDX, POU1F1, POU2F1, POU2F2, POU2F3, POU3F1, POU3F2, POU3F3, POU3F4, POU4F1, POU4F2, POU4F3, POU5F1, POU5F1B, POU5F1P2, POU5F1P3, POU5F1P4, POU5F1P5, POU5F1P6, POU5F1P7, POU5F2, POU6F1, POU6F2

HNF class homeoboxes (3):
- HMBOX1 (homeobox containing 1)
- HNF1A (HNF1 homeobox A)
- HNF1B (HNF1 homeobox B)

SINE class homeoboxes (SIX) (6):
SIX1, SIX2, SIX3, SIX4, SIX5, SIX6

TALE class homeoboxes and pseudogenes (27):
- IRX1 (iroquois homeobox 1)
- IRX1P1 (iroquois homeobox 1 pseudogene 1)
- IRX2 (iroquois homeobox 2)
- IRX3 (iroquois homeobox 3)
- IRX4 (iroquois homeobox 4)
- IRX4P1 (iroquois homeobox 4 pseudogene 1)
- IRX5 (iroquois homeobox 5)
- IRX6 (iroquois homeobox 6)
- MEIS1 (Meis homeobox 1)
- MEIS2 (Meis homeobox 2)
- MEIS3 (Meis homeobox 3)
- MEIS3P1 (Meis homeobox 3 pseudogene 1)
- MEIS3P2 (Meis homeobox 3 pseudogene 2)
- MKX (mohawk homeobox)
- PBX1 (PBX homeobox 1)
- PBX2 (PBX homeobox 2)
- PBX2P1 (PBX homeobox 2 pseudogene 1)
- PBX3 (PBX homeobox 3)
- PBX4 (PBX homeobox 4)
- PKNOX1 (PBX/knotted 1 homeobox 1)
- PKNOX2 (PBX/knotted 1 homeobox 2)
- TGIF1 (TGFB induced factor homeobox 1)
- TGIF1P1 (TGFB induced factor homeobox 1 pseudogene 1)
- TGIF2 (TGFB induced factor homeobox 2)
- TGIF2LX (TGFB induced factor homeobox 2 like X-linked)
- TGIF2LY (TGFB induced factor homeobox 2 like Y-linked)
- TGIF2P1 (TGFB induced factor homeobox 2 pseudogene 1)

CUT class homeoboxes and pseudogenes (9):
SATB2, ONECUT1, CUX2, ONECUT2, SATB1, ONECUT3, CUX1, CUX2P2, CUX2P1

PROS class homeoboxes (PROX) (2):
- PROX2 (prospero homeobox 2)
- PROX1 (prospero homeobox 1)

ZF class homeoboxes and pseudogenes (15):
ZHX1, ZEB2P1, ZEB2, ZFHX4, TSHZ1, TSHZ3, ZFHX2, ADNP2, HOMEZ, ADNP, TSHZ2, ZHX2, ZFHX3, ZHX3, ZEB1

CERS class homeoboxes (CERS) (5):
- CERS2 (ceramide synthase 2)
- CERS3 (ceramide synthase 3)
- CERS4 (ceramide synthase 4)
- CERS5 (ceramide synthase 5)
- CERS6 (ceramide synthase 6)
